Organism: Homo sapiens
Source: Harmonizome dataset DisGeNET Gene-Disease Associations
Set type: disease
Association: gene-disease associations curated from genetic association studies
Measurement: genetic association by data aggregation from genome-wide association and other genetic association studies

Genes (20):
AICDA TYMP IRF5 PDLIM7 SCO2 FLG JAK2 CD274 KRT1 IL10 CDK9 PAX5 MTX1 TNF PIK3CA ARID1A WNT5A CDKN2A CD47 PDCD1LG2

Gene list: Epstein-Barr Virus
disease cluster belonging to disease group immune (Genetic Association Database)
Link: https://www.disgenet.org/browser/0/1/0/C3203574
